# UDP-arabinose 4-epimerase activity

Organism: Arabidopsis thaliana
Source: Gene Ontology annotations
Aspect: molecular function
Evidence codes: IDA direct assay; IEA electronic annotation

Catalysis of the reaction: UDP-L-arabinose = UDP-alpha-D-xylose.

Genes annotated directly (6):
- UGE1 (UDP-D-glucose/UDP-D-galactose 4-epimerase 1): enables, IDA PMID:19754426; IEA
- DUR (NAD(P)-binding Rossmann-fold superfamily protein): enables, IEA
- UGE3 (UDP-D-glucose/UDP-D-galactose 4-epimerase 3): enables, IDA PMID:19754426; IEA
- MUR4 (NAD(P)-binding Rossmann-fold superfamily protein): enables, IDA PMID:12566589; IEA
- MEE25 (NAD(P)-binding Rossmann-fold superfamily protein): enables, IEA
- AT4G20460 (NAD(P)-binding Rossmann-fold superfamily protein): enables, IEA

Identifier: GO:0050373
Synonyms: UDP-D-xylose-4-epimerase activity
Parent terms: is a racemase and epimerase activity, acting on carbohydrates and derivatives
